# neurofibrillary tangle assembly

Organism: Homo sapiens
Source: Gene Ontology annotations
Aspect: biological process
Evidence codes: IDA direct assay; NAS non-traceable author statement

The aggregation, arrangement and bonding together of a set of components to form a neurofibrillary tangle.

Genes annotated directly (2):
- HSP90AA1 (heat shock protein 90 alpha family class A member 1): involved in, IDA (has input GSK3B) PMID:19363271
- MAPT (microtubule associated protein tau): involved in, NAS PMID:26363795

Identifier: GO:1902988
Synonyms: neurofibrillary tangle formation
Parent terms: is a inclusion body assembly
